Factor: Gabpa (GA repeat binding protein, alpha)
Organism: Mus musculus
Source: ChIP-Atlas target genes
Method: ChIP-seq peaks within 1 kb of the transcription start site, averaged over public experiments; at most 1,000 genes are listed

Genes ranked by mean peak score (1000):
Mrpl44, Ppip5k2, Gin1, Stx16, Srp19, Mrpl21, Ighmbp2, Zpbp, Nudcd3, Kctd5, Usp30, Cdc16, Trp53rkb, Tnpo3, Slc39a13, Uspl1, Alkbh3, Tmco1, Wdr25, Wars1, Rexo4, Dmap1, Mrpl1, Dcp1a, Dus1l,
Fam149b, Ecd, Fbxw8, Mrpl20, Klhdc4, Nvl, Tsnax, Ube2j2, Ublcp1, Tmem68, Tgs1, Champ1, Drg2, Dguok, Dnajc24, Trp53rka, Cnot10, Jrk, Hemk1, Rpl29, Zfp560, Taco1, Dpp9, Sf3a3, Rnf185,
Pigc, 4930558K02Rik, Thumpd3, Pgap3, Zbtb45, Snrnp27, Yipf2, Timm29, Med23, Rps19bp1, Tssk6, Ndufa13, Mtif2, Tmem101, Cstf2t, Ndufs3, Kbtbd4, Eif4e2, Psmg3, Rbm34, Snrnp200, 1810024B03Rik, Ndufaf1, Pih1d2, Nkapd1,
Vps25, Exoc3, Itgb3bp, Efcab7, Appl2, Sdhaf3, Zfp668, Zfp646, Wdr31, Nmnat1, Lzic, Exosc4, Aaas, Eya3, Psmg1, Krr1, Ap1m1, Ttc4, Ndufa12, Nbn, Tatdn3, Nsl1, Ddost, Cnpy3, Psma6,
Ybey, Mcm3ap, 4930453N24Rik, Rpl37, Rnaseh2b, Ubac2, Fam8a1, Klhl20, Chordc1, Ppil3, Nif3l1, Cops7a, Bms1, Ccdc91, Pigm, Pcid2, Cul4a, Med17, Mrpl3, Epn1, Ube2g2, Ddx18, Mrpl58, Rgl2, Brf2,
Ssr2, Actl6a, Vps45, Supt7l, Slc4a1ap, Isy1, Zfp11, Rps21, Mtmr9, Rbck1, Mrpl53, Zbtb49, Lyar, Mterf4, Rmnd5b, Commd2, BC003965, Tmem222, Trim41, Ltn1, Cdk5rap1, Lonp2, Mtbp, Mrpl13, Top3b,
Rrp15, Stpg2, Chchd2, Tufm, Ccnt1, Nsfl1c, Ccz1, Ndufs1, Eef1b2, Nme1, Zdhhc6, Vti1a, Aurkaip1, C330018D20Rik, Hjurp, A730008H23Rik, Trmt112, Prdx5, Atp13a1, Tma16, Acp2, Sec24c, Stoml2, Ndufb3, Hycc2,
Gskip, Atg2b, Zfp433, Gm32687, Tnrc6a, Fibp, Nsa2, Gfm2, Dcaf10, Trmt10c, 1110038F14Rik, Ssbp1, Klhdc2, Psmd7, Zfp865, Eif3m, Lrriq3, Fpgt, Ncbp2, Ncbp2as2, Wdr27, 1600012H06Rik, Ppan, Yae1d1, Cog3,
Naa20, Fbxo22, Rer1, Morn1, Scrn3, Cirsr, Phb2, Emg1, Ints12, Gstcd, Trip13, Brd9, Vps52, Rps18, Manbal, Mon1b, Trip4, Pafah1b2, Vmp1, Ptrh2, Zfp276, Vps9d1, Ccar2, Mrps31, Zfp384,
Gtse1, Rps20, Psmf1, Txnl4b, Dhx38, Zgpat, Arfrp1, Rps14, Smg8, Slc39a6, Elp2, Rtel1, Itgb1bp1, Cpsf3, Mettl6, Eaf1, Nudt5, Cdc123, Mfap3, Fam114a2, Rad1, Brix1, Shq1, Tomm22, Snrpe,
Ap3s2, Sppl2a, Spink10, Fbxo38, Rps7, Wdr36, Eif1ad, Banf1, Mkrn3, Tmem41b, Sec13, Cox7a2, Rpl27, Ift56, Utp3, Cox5b, Ddx55, Ruvbl1, Zfp959, Nr1h2, Dynlt2a2, Dynlt2a3, Pex12, Adrm1, Usp8,
Ppih, Mrpl39, 2310057M21Rik, Edc4, Gtpbp4, Cacybp, Twnk, Mrpl43, Wdr24, Farsa, Galk2, Cops2, Ddx56, Ube3b, Kctd10, Ogfod1, Nudt21, Dnajb6, Senp1, Pfkm, Otud7b, Mettl17, Vps13b, Pofut2, Bloc1s4,
Tcte3, Ppid, Snrpb, Pdss1, Prpf6, Ermardl1, Sec24a, Pomp, Dffb, Cep104, Tefm, Chchd5, Nol6, Ermardl2, Rrs1, Ap1b1, Kat5, Taf7, Exoc1, Ppp1r11, Tfip11, Smu1, Ndufaf7, Cebpz, Tbc1d22a,
Zfp408, Sec31a, Rmdn1, Nip7, Cog8, Wdr3, Uba5, Acad11, Aar2, Inip, Pcyt1a, Dnttip2, Mtpn, Uba2, Smg7, Utp11, Fra10ac1, Polr3b, Grpel2, Zfp119a, Sirt6, Cox16, Ankrd24, Pik3r4, Supt4a,
Zfpl1, Cdca5, Rhbdd1, Mphosph10, Mcee, Immt, Zfp623, Gtf2h2, Rnf20, Nek9, Cox6a1, Tbc1d7, Tasp1, Heatr6, Ccdc9, Clns1a, Mrpl40, Hira, Dlst, Mrpl30, Mitd1, Sar1a, Antkmt, Romo1, Nfs1,
Fubp3, Psmc2, Gga1, Mief1, Tnks, Pggt1b, Ppp4c, Ermard, Tut7, Ippk, Uggt1, Nuf2, Trmt6, Mcm8, Eif4a3, Eif3l, Gpatch2l, Cops9, Asb6, Gabpa, Atp5pf, Mrpl16, Slc35h1, Hars2, Hars1,
Tmem230, Pak1ip1, B3gat3, Prkacb, Rpf1, Naca, Wdr11, Rars1, Naa35, Pgs1, Zcchc9, Slc33a1, Sec22b, Ercc3, Pik3ca, Selenok, Minpp1, Mtx2, Prkab1, Thoc5, Zfp26, Taf12, U2af2, Zfp407, Snrpc,
Sft2d3, Supt16, Nol8, Cenpp, Rab11a, Vwa8, Sec23ip, Cdk7, Mlec, Ptcd2, Mrps27, Tut1, Ap1g1, Tomm70a, Sugct, Mplkip, Larp4, Dbnl, Xrcc4, Tmem167, Tent2, Ltv1, Trub2, Dad1, Abhd4,
Cdk13, Zfc3h1, Thap2, Cd2bp2, Nudt15, Mocs3, Dpm1, Opa1, Hdhd2, Dhx8, Mrps34, Eme2, Mettl23, Ddx21, Aktip, Sfswap, Slu7, Gar1, Mtmr4, Anapc15, Vipas39, Ahsa1, Cap1, Tsg101, Fam32a,
Txn2, Zscan25, Stard3, Tatdn1, Ndufb9, Sympk, Foxa3, Smug1, Ufc1, Kdm5a, Rmp24, Snrpd3, Gucd1, Actr2, Cbll1, Arih2, Cdc37, Hspa4, Mkrn2, Med20, Gm20517, Bysl, Tssc4, Mcrs1, Mrps21,
Cdk9, Kat8, Slx1b, Bola2, Bnip2, Arhgef7, Exosc3, Mpzl3, Ubr7, Gon7, Gm20604, Snu13, Taf1c, Gps2, Bag6, C87436, Ngrn, Krabd3, Myg1, Zscan12, Zfp787, Prrg2, Nosip, Lig4, Mapkap1,
Nol12, Rpl34-ps1, Rpl34, Riok3, Ovca2, Mettl14, BC004004, Pnkp, Klhdc8b, Ccdc71, Nfkbil1, Atp6v1g2, Trappc6b, Amz2, Saxo2, Efl1, Elof1, Cfap20, Usf1, Noc3l, Rnaset2b, Arpc5l, Arpc3, Zfp60, Cops3,
Krit1, Ankib1, Cfap298, Rnaset2a, Ift88, Asb1, Caprin2, Pld3, 2310022A10Rik, Ttc1, Slc35e2, Sft2d1, Zdhhc7, Ndufs2, Timmdc1, Eif1b, Rfesd, Szt2, Med8, Urm1, Aak1, Strap, Pick1, Rrn3, Zpr1,
Ago3, Cpsf1, Coa6, Rhot2, Tmem234, Eif3i, Rala, Bbs10, Slc35a3, Imp4, Vma22, Dhx33, Atxn2, Tmem161b, Pemt, Uhmk1, Ddx1, Rexo5, Eri2, Smim8, Nifk, Gle1, Endov, Tinf2, Map1s,
Chid1, Csnk1g1, Nup107, Haus6, Rab5a, Frs2, Mrpl27, Eme1, Arid3b, Fam91a1, Zkscan1, Smn1, Kti12, Serinc1, Gnpat, Fsaf1, Dohh, Bcl7b, Tcp1, Mrpl18, Ppil1, Lrrc47, Prkag1, Zfp617, Tmem208,
Fbxl9, Mapk1ip1l, Ebna1bp2, Cfap57, Eloa, Hgs, Arl16, Zc3h13, Sco1, Adprm, Nelfb, Sec11a, Ino80b, Arl6ip4, Wdr37, Dcaf7, Slc35a1, Hemk2, Riok1, Cage1, Srfbp1, Invs, Erp44, Itpa, Bacc1,
Eif2b2, Cmtr2, Nsrp1, Vps51, Psmd6, Palb2, Dctn5, Rsl1d1, Katnal1, Zmpste24, Slc15a4, Ankrd13c, Pdcd11, Atp5mk, 5730455P16Rik, E2f4, Mpc2, Dcaf6, Ociad1, Arpc2, Traip, Sharpin, Maf1, 2810021J22Rik, Slc25a46,
Rps6kc1, Zfp706, Tor1b, Slc39a3, Fbxw11, Nol7, Cherp, Zswim3, Acot8, Nup54, Timm23, Parg, Golga3, Srpra, Foxred1, Tbpl1, Pex3, Adat2, Sec61a1, Dhodh, Srp14, Tiprl, Cdc50a, Dzip3, Cip2a,
Zfp316, Pramel12, Ssrp1, Sf3b2, Rae1, Atg12, Ap3s1, Zfp558, Ywhab, Dhx30, Yju2, Fkbp1a, Kdm4d, Cwc15, Zfp512, Ccdc97, Gtf2a2, Mars1, Snip1, Dnali1, Daxx, Kif22, Stk11ip, Edc3, Pnisr,
Hspbp1, Mtg2, Ercc1, Spata17, Gpatch2, Tmem69, Ppm1g, Insig2, Gm2237, Tmem198b, Dnajc14, Tbp, Akt1s1, Zfp579, Cox8a, Zfp622, Rpl28, Ost4, Ints1, Ergic3, 6430550D23Rik, Llph, Tmem203, Ndor1, Mtf1,
Exo1, Dcun1d5, Sp3, Det1, Acsf3, Mapk8ip3, Cox17, Spg11, Snrpd1, Zbtb6, Abcf1, Polr2m, Ercc6, Dnajb9, Prr3, Nipbl, Gnl1, Rfc3, Cog2, Slc25a26, Pyroxd1, Wdr83os, Wdr83, Mars2, Map2k5,
Timm10b, Arfip2, Tprg1l, Sar1b, Wdr48, Aqr, Rpl15, Ppp1r35, Nkiras1, Ift38, 1700037C18Rik, Lypla2, Mrps18a, Cenpu, Impact, Ptrhd1, Cenpo, Med6, Mettl3, Atg101, Ube4a, Nup155, Snx29, Gpatch8, Tbrg1,
Spata2, Rnf114, Gm10778, Myl12a, Otub1, Hps5, Gtf2h1, Rars2, Orc3, Zbtb26, Rabgap1, Zbtb11, Zfp426, Dtymk, Man2c1, Tsc2, Nthl1, Sdhb, Togaram1, Klhl28, Golga1, Nme7, Blzf1, Umad1, Rpa3,
Srp54a, Yrdc, 1110065P20Rik, Slc35b3, Ppig, Gnai3, Ddx46, Rps5, Mrps18c, Helq, Traf7, Rbm28, Tmem186, Pmm2, Zfp598, Sart1, Cdk11b, Snrpb2, Slf1, 2210408I21Rik, Nop53, Ing4, Zfp513, Ncstn, Copa,
Polr2k, Rad54l2, Disp1, Qng1, Agpat1, Dhx36, Mmaa, Zfp142, Bcs1l, Rpl18a, Hnrnpa0, Smndc1, Dars1, Uqcrq, Slc60a2b, Srp9, Sf3b6, Abcc10, Lsm1, Bag4, Commd1, Ttc33, Mdm4, Smc6, Gen1,
Smim7, Polr2j, Anapc11, Alyref, Bloc1s6, Naxd, Tbc1d17, Eif2s1, Atp6v1d, Nat8f4, Ufsp2, Cfap96, Prpf18, Slx9, Slirp, Nrp, Alkbh1, Zfp13, Garre1, Tmem129, Tacc3, Zfp846, Nedd1, Trim11, Lrrc51,
Rps11, Kifc5b, Rbmx2, Psmb4, Poll, Dpcd, Pgam5, Tbce, Mgat1, Psmc3ip, Eif3h, Tmub2, Hspa5, Mdn1, Ccdc15, Tax1bp1, Ubxn8, Lsg1, Rad23a, Cars1, Ggact, Scnm1, Lysmd1, Zfp606, Ulk4,
Zfp768, Thg1l, Cep63, Anapc13, Xrn2, Plaa, Zranb2, Nsun6, Mbtps2, Dpp8, Ppme1, C2cd3, Ubox5, Fastkd5, Trappc11, Rwdd4a, Mff, Sowahc, Septin10, Zfp780b, Ykt6, Ctr9, Bet1l, 4833420G17Rik, Rps6,
Ccdc57, Tnfaip1, Snrpd2, Qpctl, Ift20, Usp19, Ipo4, Abhd13, Ddx24, Rmdn2, Mrpl33, Prpf4b, Ift70b, Rps26, Gnl2, Caap1, Slc38a10, Polr2h, Uba6, Cdc37l1, Ndufb7, Mthfr, Clcn6, Ric8a, Trmu,
Exd2, Atf4, Pex16, Hikeshi, Pde12, Tti2, Uqcc1, Zcchc7, Osbpl11, Phf5a, Aco2, Rab5c, Ubl5, Fbxl12, Snf8, Rfc2, Rrp36, Tgoln2, Tgoln1, Psme3, Ndufv1, Gabarapl2, Zfp110, Aggf1, Clcn2
